amelogenesis imperfecta
Rattus norvegicus, Alliance of Genome Resources disease annotations

A dental enamel hypoplasia characterized by abnormal enamel formation.

Identifier: DOID:2187
Synonyms: congenital enamel hypoplasia
Parent terms: is a monogenic disease; is a dental enamel hypoplasia
Child terms with annotated genes: amelogenesis imperfecta type 1K (1); Heimler syndrome 1 (1); amelogenesis imperfecta type 1J (1); brachyolmia-amelogenesis imperfecta syndrome (1); amelogenesis imperfecta type 1B (1); amelogenesis imperfecta type 4 (1); amelogenesis imperfecta type 1A (1); amelogenesis imperfecta type 1C (1); amelogenesis imperfecta type 1E (1); amelogenesis imperfecta type 1H (1); amelogenesis imperfecta type 1F (1); amelogenesis imperfecta type 1G (1); Jalili syndrome (1); Kohlschutter-Tonz syndrome (17); amelogenesis imperfecta type 3 (3); Amelogenesis Imperfecta Hypomaturation Type (6)
Evidence codes: IEA electronic annotation; IMP mutant phenotype

Associated genes (4):
- Fam20c (FAM20C, golgi associated secretory pathway kinase): implicated via orthology, IEA based on FAM20C (Hsa)
- Sp6 (Sp6 transcription factor): implicated, IMP PMID:22676574
- Amelx (amelogenin, X-linked): implicated via orthology, IEA based on AMELX (Hsa)
- Slc10a7 (solute carrier family 10, member 7): implicated via orthology, IEA based on RCH1 (Sce)

Further genes annotated to more specific terms (36):
Idh3g, Amtn, Slc13a5, Grin2a, Odaph, Glra1, Mmp20, Acp4, Glra2, Sack1h, Cnnm4, Slc13a2, Grin1, Dlx3, Slc17a6, Grin2d, Ambn, Slc24a4, Relt, Klk4, Glrb, Grin2b, Fam20a, Lamb3, Slc17a8,
4933405O20Rikl, Slc17a7, Grin2c, Enam, Ltbp3, Wdr72, Rogdi, Glra3, Pex1, Gpr68, Itgb6
